# sn-glycerol 3-phosphatase activity

Organism: Xenopus tropicalis
Source: Gene Ontology annotations
Aspect: molecular function
Evidence codes: IBA biological aspect of ancestor; IEA electronic annotation

Catalysis of the reaction: H2O + sn-glycerol 3-phosphate = glycerol + phosphate.

Genes annotated directly (1):
- pgp (phosphoglycolate phosphatase): enables, IEA; IBA

Identifier: GO:0043136
Parent terms: is a phosphatase activity
